# 2,6-Di-tert-butyl-4-methylphenol

Organism: Homo sapiens
Source: DSigDB
Evidence: PubChem bioassay activity

Targets (3):
- ESR1 (estrogen receptor 1): Potency 24.386 uM; ER Potency (uM) 38.6492 uM
- RXRA (retinoid X receptor alpha): Potency 17.7828 uM
- TDP1 (tyrosyl-DNA phosphodiesterase 1): Potency 12.9953 uM
